Interleukin-27 signaling
Homo sapiens, miEAA, miRPathDB Reactome mature

microRNAs (6):
hsa-miR-223-3p hsa-miR-323a-3p hsa-miR-4720-3p hsa-miR-4782-5p hsa-miR-4804-3p hsa-miR-5706
